Curated Gene Ontology annotations of one organism
Evidence codes: ISS sequence or structural similarity

mitochondrial inner membrane (cellular component, GO:0005743)
- MT-CYB (Cytochrome b): located in, ISS

Organism: Paragalago granti
